# centriole-centriole cohesion

Organism: Homo sapiens
Source: miEAA, miRPathDB GO Biological process mature

microRNAs (1):
- hsa-miR-545-5p
